Organism: Rattus norvegicus
Source: miEAA, GO Annotations indirect mature

microRNAs (14):
- rno-miR-125a-5p
- rno-miR-132-3p
- rno-miR-144-3p
- rno-miR-181a-5p
- rno-miR-190a-5p
- rno-miR-27b-3p
- rno-miR-290
- rno-miR-30a-5p
- rno-miR-30b-5p
- rno-miR-30c-5p
- rno-miR-338-3p
- rno-miR-344b-1-3p
- rno-miR-34a-5p
- rno-miR-664-3p

microRNA set: positive regulation of leukocyte migration (GO:0002687)
